# HES1 (hes family bHLH transcription factor 1)

Organism: Homo sapiens
Source: RegNetwork

Targets (28):
NEUROG3, FANCE, JAK2, E2F1, SIRT1, ID1, FANCF, PTEN, HTR1A, FANCL, PRKCA, UBQLN1, MAP2, FANCG, HES6, FOXG1, ID3, CD4, ID4, TLE1, ASCL1, ID2, DBF4, PTGDS, FANCA,
STAT3, HMGB1, HEY2
